prolonged QRS complex duration
Mus musculus, Mouse Genome Informatics, Mammalian Phenotype annotations of single-gene genotypes

increase in the length of time of the largest-amplitude portion of the ECG, caused by currents generated when the ventricles depolarize prior to their contraction; prolongation of the QRS complex duration reflects slowed conduction in the heart

Identifier: MP:0010392
Synonyms: prolonged QRS duration; prolonged QRS interval; QRS interval elongation; widened QRS complex
Parent terms: is a abnormal QRS complex; is a bundle branch block

Genes whose perturbation gives this phenotype (73):
- Asxl2 (ASXL transcriptional regulator 2): Asxl2<tm1b(EUCOMM)Hmgu>/Asxl2<tm1b(EUCOMM)Hmgu>
- Calm1 (calmodulin 1): Calm1<em1Allg>/Calm1<+> PMID:37589122
- Cap2 (cyclase associated actin cytoskeleton regulatory protein 2): Cap2<tm1a(EUCOMM)Wtsi>/Cap2<tm1a(EUCOMM)Wtsi> PMID:26616005; Cap2<tm1e(EUCOMM)Wtsi>/Cap2<tm1e(EUCOMM)Wtsi> PMID:22945801
- Chrdl1 (chordin-like 1): Chrdl1<em1(IMPC)H>/Chrdl1<em1(IMPC)H>
- Cpd (carboxypeptidase D): Cpd<em1(IMPC)J>/Cpd<+>
- Dmd (dystrophin, muscular dystrophy): Dmd<mdx-5Cv>/Dmd<mdx-5Cv> PMID:16857961
- Dsg2 (desmoglein 2): Dsg2<tm1d(EUCOMM)Wtsi>/Dsg2<tm1d(EUCOMM)Wtsi> PMID:27170944
- Dsp (desmoplakin): Dsp<rul>/Dsp<rul> PMID:25659760
- Dusp11 (dual specificity phosphatase 11 (RNA/RNP complex 1-interacting)): Dusp11<tm1b(EUCOMM)Wtsi>/Dusp11<tm1b(EUCOMM)Wtsi>
- Esrrg (estrogen-related receptor gamma): Esrrg<tm1Rev>/Esrrg<tm1Rev> PMID:17618853; Esrrg<tm1Rev>/Esrrg<+> PMID:17618853
- Eva1a (eva-1 homolog A, regulator of programmed cell death): Eva1a<em1(IMPC)J>/Eva1a<em1(IMPC)J>
- Fam13b (family with sequence similarity 13, member B): Fam13b<tm1a(EUCOMM)Wtsi>/Fam13b<tm1a(EUCOMM)Wtsi> PMID:38094680
- Fbrsl1 (fibrosin-like 1): Fbrsl1<em1(IMPC)Tcp>/Fbrsl1<em1(IMPC)Tcp>
- Fbxo42 (F-box protein 42): Fbxo42<em1(IMPC)J>/Fbxo42<+>
- Fnip1 (folliculin interacting protein 1): Fnip1<m1Btlr>/Fnip1<m1Btlr> PMID:27303042
- Foxo3 (forkhead box O3): Foxo3<tm1.1(KOMP)Vlcg>/Foxo3<tm1.1(KOMP)Vlcg>
- Gatm (glycine amidinotransferase (L-arginine:glycine amidinotransferase)): Gatm<tm1b(KOMP)Wtsi>/Gatm<tm1b(KOMP)Wtsi>
- Gba1 (glucosylceramidase beta 1): Gba1<em1(IMPC)H>/Gba1<+>
- Gde1 (glycerophosphodiester phosphodiesterase 1): Gde1<tm1b(EUCOMM)Hmgu>/Gde1<+>
- Gja1 (gap junction protein, alpha 1): Gja1<tm6.1(Gjb3)Kwi>/Gja1<tm6.1(Gjb3)Kwi> PMID:16449318; Gja1<M1Jrt>/Gja1<+> PMID:16155213; Gja1<tm1Kdr>/Gja1<+> PMID:9109444; 1 more
- Gja5 (gap junction protein, alpha 5): Gja5<tm1(Gja7)Hvr>/Gja5<tm1(Gja7)Hvr> PMID:14630724; Gja5<tm1Paul>/Gja5<tm1Paul> PMID:9501069; Gja5<tm1Kwi>/Gja5<tm1Kwi> PMID:9501070
- Gria2 (glutamate receptor, ionotropic, AMPA2 (alpha 2)): Gria2<em1(IMPC)H>/Gria2<+>
- Gsk3a (glycogen synthase kinase 3 alpha): Gsk3a<tm1b(EUCOMM)Hmgu>/Gsk3a<tm1b(EUCOMM)Hmgu>
- Hif1an (hypoxia-inducible factor 1, alpha subunit inhibitor): Hif1an<em1(IMPC)Mbp>/Hif1an<em1(IMPC)Mbp>
- Homer2 (homer scaffolding protein 2): Homer2<em1(IMPC)J>/Homer2<em1(IMPC)J>
- Hopx (HOP homeobox): Hopx<tm1.1Joe>/Hopx<tm1.1Joe> PMID:15790958
- Idua (iduronidase, alpha-L): Idua<tm1Efn>/Idua<tm1Efn> PMID:15979918
- Il25 (interleukin 25): Il25<em1(IMPC)Mbp>/Il25<em1(IMPC)Mbp>
- Ing5 (inhibitor of growth family, member 5): Ing5<em1(IMPC)J>/Ing5<em1(IMPC)J>
- Ino80 (INO80 complex subunit): Ino80<tm1a(EUCOMM)Hmgu>/Ino80<+>
- Irx3 (Iroquois related homeobox 3): Irx3<tm1Hui>/Irx3<tm1Hui> PMID:21825130
- Kcnq1 (potassium voltage-gated channel, subfamily Q, member 1): Kcnq1<tm1Kpfe>/Kcnq1<tm1Kpfe> PMID:11226272
- Klf16 (Kruppel-like transcription factor 16): Klf16<em1(IMPC)J>/Klf16<+>
- Ldb3 (LIM domain binding 3): Ldb3<tm2b(EUCOMM)Hmgu>/Ldb3<+>
- Lemd2 (LEM domain containing 2): Lemd2<em1Eno>/Lemd2<em1Eno> PMID:36377660
- Lep (leptin): Lep<tm1b(EUCOMM)Hmgu>/Lep<tm1b(EUCOMM)Hmgu>
- Lmna (lamin A): Lmna<tm1Gbon>/Lmna<tm1Gbon> PMID:15548545; Lmna<tm1.1Otin>/Lmna<tm1.1Otin> PMID:22030750; Lmna<tm2.1Gbon>/Lmna<+> PMID:23575224
- Mir1a-2 (microRNA 1a-2): Mir1a-2<tm1Dsr>/Mir1a-2<tm1Dsr> PMID:17397913
- Mto1 (mitochondrial tRNA translation optimization 1): Mto1<Gt(G019A03)Wrst>/Mto1<Gt(G019A03)Wrst> PMID:25506927
- Mxd4 (Max dimerization protein 4): Mxd4<em1(IMPC)J>/Mxd4<em1(IMPC)J>
- Mylk3 (myosin light chain kinase 3): Mylk3<tm1.1Hkas>/Mylk3<tm1.1Hkas> PMID:23095280
- Nalf1 (NALCN channel auxiliary factor 1): Nalf1<em1(IMPC)H>/Nalf1<+>
- Nkx2-5 (NK2 homeobox 5): Nkx2-5<tm1Siz>/Nkx2-5<+> PMID:15085192; Nkx2-5<tm2.1Mwc>/Nkx2-5<+> PMID:28352650; Nkx2-5<tm3.1Mwc>/Nkx2-5<+> PMID:28352650; 1 more
- Nos1ap (nitric oxide synthase 1 (neuronal) adaptor protein): Nos1ap<tm1Tsso>/Nos1ap<tm1Tsso> PMID:27170476
- Npy2r (neuropeptide Y receptor Y2): Npy2r<em1(IMPC)H>/Npy2r<em1(IMPC)H>
- Nsun5 (NOL1/NOP2/Sun domain family, member 5): Nsun5<tm2b(EUCOMM)Wtsi>/Nsun5<tm2b(EUCOMM)Wtsi>
- Ntf5 (neurotrophin 5): Ntf5<tm1b(EUCOMM)Hmgu>/Ntf5<tm1b(EUCOMM)Hmgu>
- Park7 (Parkinson disease (autosomal recessive, early onset) 7): Park7<em1(IMPC)H>/Park7<em1(IMPC)H>
- Pcdhb9 (protocadherin beta 9): Pcdhb9<em1(IMPC)J>/Pcdhb9<em1(IMPC)J>
- Pcm1 (pericentriolar material 1): Pcm1<em1(IMPC)Tcp>/Pcm1<em1(IMPC)Tcp>
- Pierce2 (piercer of microtubule wall 2): Pierce2<em1(IMPC)H>/Pierce2<em1(IMPC)H>
- Pitx2 (paired-like homeodomain transcription factor 2): Pitx2<tm1Jfm>/Pitx2<+> PMID:20457925
- Plce1 (phospholipase C, epsilon 1): Plce1<em1(IMPC)Mbp>/Plce1<em1(IMPC)Mbp>
- Psd3 (pleckstrin and Sec7 domain containing 3): Psd3<em1(IMPC)H>/Psd3<em1(IMPC)H>
- Rangrf (RAN guanine nucleotide release factor): Rangrf<tm1.1Tke>/Rangrf<tm1.1Tke> PMID:35533905
- Rbm20 (RNA binding motif protein 20): Rbm20<em1Hide>/Rbm20<em1Hide> PMID:33110103
- Rras (RAS oncogene related): Rras<em1(IMPC)H>/Rras<em1(IMPC)H>
- Scn5a (sodium channel, voltage-gated, type V, alpha): Scn5a<tm1Agrc>/Scn5a<+> PMID:15809371; Scn5a<tm1Care>/Scn5a<+> PMID:17145985; Scn5a<tm3(SCN5A*)Rdn>/Scn5a<tm3(SCN5A*)Rdn> PMID:21824921; 6 more
- Scube3 (signal peptide, CUB domain, EGF-like 3): Scube3<m1Mhda>/Scube3<m1Mhda> PMID:27815347
- Setd2 (SET domain containing 2): Setd2<tm1b(NCOM)Mfgc>/Setd2<tm1b(NCOM)Mfgc>
- Slc41a2 (solute carrier family 41, member 2): Slc41a2<em1(IMPC)J>/Slc41a2<em1(IMPC)J>
- Smim20 (small integral membrane protein 20): Smim20<em1(IMPC)J>/Smim20<em1(IMPC)J>
- Svep1 (sushi, von Willebrand factor type A, EGF and pentraxin domain containing 1): Svep1<tm1b(EUCOMM)Hmgu>/Svep1<+>
- Syne1 (spectrin repeat containing, nuclear envelope 1): Syne1<tm1.1Mcn>/Syne1<tm1.1Mcn> PMID:19008300
- Tbx3 (T-box 3): Tbx3<tm2.1Moon>/Tbx3<tm2.1Moon> PMID:22203979
- Tbx5 (T-box 5): Tbx5<tm1.1Jse>/Tbx5<+> PMID:15289437
- Tcea2 (transcription elongation factor A (SII), 2): Tcea2<em1(IMPC)J>/Tcea2<em1(IMPC)J>
- Thra (thyroid hormone receptor alpha): Thra<tm2Jas>/Thra<tm2Jas> PMID:11159823; Thra<tm1Jas>/Thra<tm1Jas> PMID:11159823
- Trmt1 (tRNA methyltransferase 1): Trmt1<tm1b(EUCOMM)Hmgu>/Trmt1<+>
- Usp35 (ubiquitin specific peptidase 35): Usp35<em1(IMPC)J>/Usp35<em1(IMPC)J>
- Vcl (vinculin): Vcl<tm1Eda>/Vcl<+> PMID:15331426
- Vegfa (vascular endothelial growth factor A): Vegfa<tm1Pec>/Vegfa<tm1Pec> PMID:10229225
- Zfp280d (zinc finger protein 280D): Zfp280d<em1(IMPC)Hmgu>/Zfp280d<em1(IMPC)Hmgu>
